autosomal dominant intellectual developmental disorder 46
Xenopus laevis, Alliance of Genome Resources disease annotations

An autosomal dominant intellectual developmental disorder that has material basis in heterozygous mutation in the KCNQ5 gene on chromosome 6q14.

Identifier: DOID:0080237
Synonyms: autosomal dominant mental retardation 46; INTELLECTUAL DISABILITY, AUTOSOMAL DOMINANT 46; KCNQ5-RELATED CONDITION; MRD46
Parent terms: is a autosomal dominant intellectual developmental disorder
Evidence codes: IEA electronic annotation

Associated genes (2):
- kcnq5.L (potassium channel, voltage gated KQT-like subfamily Q, member 5 L homeolog): implicated via orthology, IEA based on KCNQ5 (Hsa)
- kcnq5.S (potassium channel, voltage gated KQT-like subfamily Q, member 5 S homeolog): implicated via orthology, IEA based on KCNQ5 (Hsa)
